Organism: Xenopus tropicalis
Source: Alliance of Genome Resources disease annotations
Evidence codes: IEA electronic annotation

Associated genes (1):
- clcn7 (chloride channel, voltage-sensitive 7): implicated via orthology, IEA based on CLCN7 (Hsa), Clcn7 (Mmu)

Disease: autosomal dominant osteopetrosis 2
An osteopetrosis characterized by autosomal dominant inheritance of sclerosis predominantly involving the spine, the pelvis, and the skull base, bone fragility and dental abscesses that has material basis in mutation in the CLCN7 gene on chromosome 16p13.
Identifier: DOID:0110938
Synonyms: Albers-Schonberg osteopetrosis; autosomal dominant osteopetrosis type 2; autosomal dominant osteopetrosis, type II; OPTA2
Parent terms: is a autosomal dominant disease; is a spinal disease; is a osteopetrosis
